mammary gland involution
Homo sapiens, Gene Ontology annotations

The tissue remodeling that removes differentiated mammary epithelia during weaning.

Identifier: GO:0060056
Parent terms: is a tissue remodeling; part of mammary gland morphogenesis
Aspect: biological process
Evidence codes: IEA electronic annotation; ISS sequence or structural similarity

Genes annotated directly (3):
- ELF3 (E74 like ETS transcription factor 3): involved in, ISS; IEA
- NFKB1 (nuclear factor kappa B subunit 1): involved in, IEA
- CAV1 (caveolin 1): involved in, ISS
